Compounds and their targets, Probes & Drugs
Organism: Homo sapiens

PD158701: KRAS (biochemical pActivity 8.3); SOS1 (biochemical pActivity 8.3)
MK-1084: KRAS (biochemical pActivity 8.94; cellular pActivity 8.05)
MRTX-1133: KRAS (biochemical pActivity 9.25); MAPK1 (cellular pActivity 8.64); MAPK3 (cellular pActivity 8.64)
PD165268: KRAS (biochemical pActivity 9.4)
YF135: KRAS (cellular pActivity 5.39)
PD216646: KRAS (cellular pActivity 5.42)
PD216638: KRAS (cellular pActivity 5.74)
PD173079: KRAS (cellular pActivity 5.75); CRBN (cellular pActivity 5.9)
PD216642: KRAS (cellular pActivity 5.88)
PD216630: KRAS (cellular pActivity 5.92)
PD215246: KRAS (cellular pActivity 5.99)
Pan-RAS-IN-1: KRAS (cellular pActivity 6.0)
LC-4: KRAS (cellular pActivity 6.06)
LC-3: KRAS (cellular pActivity 6.19)
PD216632: KRAS (cellular pActivity 6.24)
LC-2: KRAS (cellular pActivity 6.38); VHL (cellular pActivity 6.6)
PD216634: KRAS (cellular pActivity 6.65)
PD216636: KRAS (cellular pActivity 6.78)
PD216644: KRAS (cellular pActivity 6.78)
PD216650: KRAS (cellular pActivity 6.87)
PD216640: KRAS (cellular pActivity 6.88)
PD216655: KRAS (cellular pActivity 6.94)
PD216476: KRAS (cellular pActivity 7.05)
PD216657: KRAS (cellular pActivity 7.06)
YN14: KRAS (cellular pActivity 7.36)
PD216654: KRAS (cellular pActivity 7.52); VHL (cellular pActivity 7.52)
MRTX-EX185 (formic): KRAS (cellular pActivity 7.85)
MRTX-1257: KRAS (cellular pActivity 9.0)
PD138214: KRAS (covalent)
PD138251: KRAS (covalent)
PD168300: KRAS (covalent)
PD168324: KRAS (covalent)
PD168420: KRAS (covalent)
PD168425: KRAS (covalent)
PD168429: KRAS (covalent)
PD234798: KRAS (covalent)
PD235022: KRAS (covalent)
PD235072: KRAS (covalent)
PD235305: KRAS (covalent)
PD235306: KRAS (covalent)
